Organism: Mus musculus
Source: Gene Ontology annotations
Aspect: molecular function
Evidence codes: IEA electronic annotation; ISO sequence orthology; ISS sequence or structural similarity

Genes annotated directly (2):
- Grk2 (G protein-coupled receptor kinase 2): enables, IEA; ISO
- Rala (Ras like proto-oncogene A): enables, ISS; IEA; ISO

GO term: Edg-2 lysophosphatidic acid receptor binding
Binding to an Edg-2 lysophosphatidic acid receptor.
Identifier: GO:0031755
Synonyms: LPA1 receptor binding
Parent terms: is a endothelial differentiation G protein-coupled receptor binding
